# positive regulation of protein localization to phagocytic vesicle

Organism: Macaca mulatta
Source: Gene Ontology annotations
Aspect: biological process
Evidence codes: IEA electronic annotation

Any process that activates or increases the frequency, rate or extent of protein localization to phagocytic vesicle.

Genes annotated directly (2):
- SYT11 (synaptotagmin 11): involved in, IEA
- ZDHHC5 (zinc finger DHHC-type palmitoyltransferase 5): involved in, IEA

Identifier: GO:1905171
Synonyms: positive regulation of protein localisation in phagocytic vesicle; positive regulation of protein localisation to phagocytic vesicle; positive regulation of protein localisation to phagosome; positive regulation of protein localization in phagocytic vesicle; positive regulation of protein recruitment to phagosome; up regulation of protein localisation in phagocytic vesicle
Parent terms: is a positive regulation of protein localization; is a regulation of protein localization to phagocytic vesicle
Regulates: positively regulates protein localization to phagocytic vesicle
